# TG(18:2(9Z,12Z)/18:1(9Z)/22:5(7Z,10Z,13Z,16Z,19Z))[iso6]

Organism: Homo sapiens
Source: Harmonizome dataset HMDB Metabolites of Enzymes
Set type: metabolite
Association: protein-metabolite associations by manual literature curation
Measurement: association by literature curation

Genes (26):
PNPLA2, LIPC, MGLL, MOGAT3, DGAT2, MTTP, PLB1, APOC2, MOGAT1, CES1, DGAT1, PNPLA3, PNLIPRP1, PNLIP, MOGAT2, GPAT3, PNLIPRP3, PNLIPRP2, PLIN4, CEL, P4HB, LIPG, LIPF, PNPLA4, LIPE,
LPL

Link: http://www.hmdb.ca/metabolites/HMDB10487
